# LINC02018

Organism: Homo sapiens
Source: Enrichr library lncHUB lncRNA Co-Expression
Set type: genes whose expression correlates most with the named gene across public RNA-seq samples
Resource: https://amp.pharm.mssm.edu/lnchub/

Genes (100):
ZNF529, CZIB, ZNF502, L3MBTL1, DET1, MRPS25, ZNF226, PHF1, NICN1, CFAP410, ZNF559, NPIPA7, YPEL1, NPIPA9, NR2C2, TMEM42, CCDC174, FAM228B, RBM6, ZNF682, ARIH2, LUC7L, NPIPA5, ZNF610, ZNF559-ZNF177,
ZNF665, HEMK1, ZNF582, EXOG, NISCH, FAM219B, WASHC1, ZNF875, TCEA2, RPL15, ZNF233, ZSCAN18, ZNF470, ZNF660, ZNF667, DALRD3, NAA80, C6orf163, GKAP1, ABCD4, ZNF671, WDR6, RBM5, ZNF23, ZNF471,
ZNF540, ZBED11, DMAP1, ARIH2OS, ZNF177, ZNF662, EID2B, ING5, C3orf62, NPIPA8, ZCWPW1, EZH1, NPRL2, ZNF717, CCDC12, C2orf92, ZNF891, CPEB1, CRBN, USP20, CERS5, CRTC1, SPACA6, ELP6, ZNF577,
ZNF596, ZFP28, TTLL3, BEX4, IP6K2, ZNF571, ZNF839, ZNF625, CRYZL1, SH2B1, WDR48, NPIPA2, ZNF34, NPIPA3, LMBR1L, ZNF382, ZNF10, ZNF793, ZNF285, ZNF419, ZNF781, RPL14, ZNF345, ZNF154, UPF3A
